NACHT domain binding
Mus musculus, Gene Ontology annotations

Binding to a NACHT (NAIP, CIITA, HET-E and TP1) domain. The NACHT domain consists of seven distinct conserved motifs, including an ATP/GTPase specific P-loop, a Mg2+-binding site and five more specific motifs.

Identifier: GO:0032089
Parent terms: is a protein domain specific binding
Aspect: molecular function
Evidence codes: ISO sequence orthology

Genes annotated directly (1):
- Trim16 (tripartite motif-containing 16): enables, ISO
